# thymocyte apoptotic process

Organism: Mus musculus
Source: Gene Ontology annotations
Aspect: biological process
Evidence codes: IGI genetic interaction; IMP mutant phenotype

Any apoptotic process in a thymocyte, an immature T cell located in the thymus.

Genes annotated directly (5):
- Bak1 (BCL2-antagonist/killer 1): acts upstream of or within, IGI with Bcl2l11 PMID:15967824
- Bax (BCL2-associated X protein): acts upstream of or within, IGI with Bcl2l11 PMID:15967824
- Bcl2l11 (BCL2 like 11): acts upstream of or within, IGI with Bak1 PMID:15967824; IGI with Bax PMID:15967824
- Dffa (DNA fragmentation factor, alpha subunit): acts upstream of or within, IMP PMID:10601318
- Gli3 (GLI-Kruppel family member GLI3): involved in, IMP PMID:19667090

Shown not to apply (1):
- Bcl10 (B cell leukemia/lymphoma 10): acts upstream of or within, IMP PMID:11163238

Identifier: GO:0070242
Parent terms: is a T cell apoptotic process
